Organism: Mus musculus
Source: Gene Ontology annotations
Aspect: molecular function
Evidence codes: IBA biological aspect of ancestor; IEA electronic annotation; IPI physical interaction; ISO sequence orthology; ISS sequence or structural similarity

Genes annotated directly (7):
- Ghrh (growth hormone releasing hormone): enables, IBA
- Vip (vasoactive intestinal polypeptide): enables, IBA
- Gria1 (glutamate receptor, ionotropic, AMPA1 (alpha 1)): enables, ISO
- Ptpn11 (protein tyrosine phosphatase, non-receptor type 11): enables, IPI with Lepr (occurs in hypothalamus; has input Lepr) PMID:15520383
- Adcyap1 (adenylate cyclase activating polypeptide 1): enables, ISS; IBA; IEA; ISO
- Pthlh (parathyroid hormone-like peptide): enables, ISS; IBA; ISO
- Cck (cholecystokinin): enables, IEA

Genes annotated directly: enables, ISO; IEA (4):
- Pth (parathyroid hormone)
- Jak2 (Janus kinase 2)
- Fyn (Fyn proto-oncogene, Src family tyrosine kinase)
- Lep (leptin)

Further genes annotated to more specific terms (10):
Ucn3, Gnas, Ucn, Gphb5, Psmc5, Ucn2, Crh, Gnrh1, Gpha2, Gnao1

GO term: peptide hormone receptor binding
Binding to a receptor for a peptide hormone.
Identifier: GO:0051428
Synonyms: polypeptide hormone receptor binding
Parent terms: is a hormone receptor binding
Child terms with annotated genes: gonadotropin-releasing hormone receptor binding (1); thyrotropin-releasing hormone receptor binding (3); corticotropin-releasing hormone receptor binding (6)
